Organism: Homo sapiens
Source: ChEA3 tissue library, circulatory
Content: genes co-expressed with the factor in samples of this tissue

Co-expressed genes (300):
FAM114A1, LMAN1, P4HA1, ACBD3, XPOT, ADAM9, FRMD6, ADAMTS6, ANKIB1, SAR1A, EDIL3, PIGCP1, SEC23A, SEL1L, COG6, SLC2A10, COL5A2, PDGFC, COPB2, SLC4A7, HSPA13, TMEM263, DSEL, HEATR5A, SYNC,
TMED7, HEPH, EPRS1, GBE1, GOPC, GPR176, GOLGA5, SLC25A43, FAP, CALU, AC090094.1, FKBP9, SLC30A5, TCP11L1, IFT70A, RPGRIP1L, SLC39A6, PRRC1, SLC39A10, FST, ATRN, USO1, NPR3, ERO1A, HDLBP,
LRRC17, PLOD2, SMARCA1, PCDHGB4, PGM3, MINAR1, DDR2, FBN1, SEC31A, ZBTB6, NECTIN3, TMEM39A, TTC8, GPX8, DLG3, RAB23, LAMC1, FKBP7, CPS1, EDA2R, PRKCI, BIVM-ERCC5, LCA5, DPP4, MSANTD4,
STXBP5, TRPC1, CPD, MPZL1, POLR3D, HLCS, TBL2, WIPI1, JRKL, CA12, TCFL5, AP4E1, SEC22B, SLC9A7, LPAR1, DZIP1, VPS41, ALDH1L2, ZNF281, GFPT1, ROBO1, PANX1, BBS10, UGGT1, EDEM3,
DNAI3, CDK14, ATP2C1, TMED7-TICAM2, B3GNT9, BDNF, PAPPA2, TBC1D23, FSTL1, STX2, PTGFRN, ENOX1, ANKRA2, EXT1, TMED2, PTGS1, CLDN12, KDELR2, RPS6KC1, ZNF229, FGF2, IFNWP19, ZSCAN23, NEK7, SGMS2,
GLRB, SV2A, FKBP14, ANKRD13A, TGFBI, TRAM1, ATP11C, LIMA1, LACC1, MINPP1, AC026348.1, IMPACT, COL6A3, FUT8, TVP23B, OLFML3, UGGT2, RP11-65B7.2, RYK, ERLIN2, AL109923.1, TRUB1, CCDC136, IKBIP, MOSPD1,
UGDH, IFNA13, SCG5, HLTF, ELMOD2, ARB2A, MID1IP1, IARS1, ACO1, UFL1, KIRREL1, GPC6, CLINT1, FIP1L1, CDH2, RAB3GAP1, MYH15, COL1A2, SCAMP1, STAM2, ARL1, GALNT5, YPEL4, RP11-339B21.8, ARFGAP3,
BBS7, LRRC15, BMI1, RBFOX2, ARSK, RP11-397J20.1, SLC35B3, HSD11B1, SLC9D1, SLC16A4, RAB3B, ADAM12, FAT1, PIGK, MBOAT2, SLC35E1, GLIPR1, ZNF841, MAP1A, SEC24D, ZCCHC7, UGCG, UST, ALDH18A1, TIMM8AP1,
CSNK1G3, CCDC89, BBS12, TPST1, ALCAM, GOLIM4, TRIM37, FKTN, PCDHGB5, ITGAV, LIPM, AGA, ENTPD7, CRABP2, GLG1, TIGD2, C6orf120, GLT8D1, LINC02693, C14orf132, CASK, TRIM17, P4HA2, KDM5B, ZNF343,
PEX12, ATMIN, ERLEC1, FZD7, SEMA3C, SLC39A9, DARS1, ELOVL4, CTC-471F3.5, GJA1, CEP120, STC1, ZFYVE9, LNPK, LRP11, CHSY3, FANK1, UBFD1, STT3A, RASSF8, GOLT1B, DNAJC1, IFNA1, ZMAT4, PRKCA,
APPL2, RND3, TRIM32, SNX18, TP53BP1, ADO, MRC2, WDR44, FGF7, DDX50, PGRMC1, YIPF5, SLC30A9, GREM1, DEPDC7, COPA, CLMP, CCDC80, DYNC2H1, ZNF132, GOLGA3, ZNF221, JKAMP, TRPA1, PF4V1,
L3HYPDH, CCPG1, ADAMTS3, FIBIN, PTGFR, SPIN3, CLIP4, FZD6, BNIP3, TMX3, PTPN13, ZKSCAN8P1, SH3RF1, SERAC1, EMILIN1, SHC3, FAM218A, GLT8D2, PAPPA, RAB27B, SMIM15, TCEAL7, ZSCAN20, NUDT12, FRMPD4

Transcription factor: SIX4 (SIX homeobox 4)
